Set: Diabetes Insipidus, Nephrogenic
Species: Homo sapiens
Database: Harmonizome dataset CTD Gene-Disease Associations
Link: http://ctdbase.org/detail.go?type=disease&acc=MESH:D018500
Set type: disease
Association: gene-disease associations by manual literature curation
Measurement: association by literature curation

Genes (70):
- AQP2 (aquaporin 2)
- AVPR2 (arginine vasopressin receptor 2)
- TNF (tumor necrosis factor)
- ALB (albumin)
- IL6 (interleukin 6)
- AVP (arginine vasopressin)
- GSK3B (glycogen synthase kinase 3 beta)
- CASP3 (caspase 3)
- IL1B (interleukin 1 beta)
- NOS2 (nitric oxide synthase 2)
- REN (renin)
- BCL2 (BCL2 apoptosis regulator)
- VEGFA (vascular endothelial growth factor A)
- NPPB (natriuretic peptide B)
- BCL2L1 (BCL2 like 1)
- HMOX1 (heme oxygenase 1)
- IFNG (interferon gamma)
- SCNN1G (sodium channel epithelial 1 subunit gamma)
- ACE (angiotensin I converting enzyme)
- UGT1A1 (UDP glucuronosyltransferase family 1 member A1)
- CASP8 (caspase 8)
- CCL2 (C-C motif chemokine ligand 2)
- SLCO2A1 (solute carrier organic anion transporter family member 2A1)
- NPPA (natriuretic peptide A)
- FASLG (Fas ligand)
- CAT (catalase)
- IL10 (interleukin 10)
- SERPINE1 (serpin family E member 1)
- IL2 (interleukin 2)
- CCL3 (C-C motif chemokine ligand 3)
- EDN1 (endothelin 1)
- MMP9 (matrix metallopeptidase 9)
- MPO (myeloperoxidase)
- PPARG (peroxisome proliferator activated receptor gamma)
- SLC22A7 (solute carrier family 22 member 7)
- AGT (angiotensinogen)
- PTGS2 (prostaglandin-endoperoxide synthase 2)
- SCNN1B (sodium channel epithelial 1 subunit beta)
- CTNNB1 (catenin beta 1)
- LEP (leptin)
- PARP1 (poly(ADP-ribose) polymerase 1)
- SRC (SRC proto-oncogene, non-receptor tyrosine kinase)
- CDKN1B (cyclin dependent kinase inhibitor 1B)
- NR3C1 (nuclear receptor subfamily 3 group C member 1)
- HPSE (heparanase)
- SLC22A6 (solute carrier family 22 member 6)
- ABCC2 (ATP binding cassette subfamily C member 2)
- RB1 (RB transcriptional corepressor 1)
- AKT1 (AKT serine/threonine kinase 1)
- ABCB1 (ATP binding cassette subfamily B member 1)
- NFE2L2 (NFE2 like bZIP transcription factor 2)
- ADIPOQ (adiponectin, C1Q and collagen domain containing)
- GCLC (glutamate-cysteine ligase catalytic subunit)
- CYP3A4 (cytochrome P450 family 3 subfamily A member 4)
- PLA2G4A (phospholipase A2 group IVA)
- HSD11B2 (hydroxysteroid 11-beta dehydrogenase 2)
- TGFB1 (transforming growth factor beta 1)
- CYP2B6 (cytochrome P450 family 2 subfamily B member 6)
- RELA (RELA proto-oncogene, NF-kB subunit)
- DDIT3 (DNA damage inducible transcript 3)
- COL3A1 (collagen type III alpha 1 chain)
- GPX3 (glutathione peroxidase 3)
- ABCB11 (ATP binding cassette subfamily B member 11)
- NOS3 (nitric oxide synthase 3)
- GSTM3 (glutathione S-transferase mu 3)
- CYP2C9 (cytochrome P450 family 2 subfamily C member 9)
- UGT1A6 (UDP glucuronosyltransferase family 1 member A6)
- MAPK8 (mitogen-activated protein kinase 8)
- MAPK3 (mitogen-activated protein kinase 3)
- TP53 (tumor protein p53)
